Organism: Homo sapiens
Source: Harmonizome dataset WikiPathways Pathways 2024
Set type: pathway
Association: protein-pathway associations from curated pathways
Measurement: association by literature curation

Genes (122):
ABAT, ABCD3, AGAP2, AGO2, AKAP5, AKT1, AKT1S1, ALDH3A2, ALDH5A1, AP2A1, AP2B1, AP2M1, AP2S1, APP, ARAF, ARC, ARHGAP32, BDNF, BRAF, CAMK1, CAMK2A, CAMK2B, CAMK4, CDKN2A, CLTA,
CLTB, CLTC, CLTCL1, CNR1, CPT1A, CREB1, CYFIP1, CYFIP2, DAG1, DEPTOR, DICER1, DLG4, DLGAP3, DNM1, DNM2, DUSP3, EEF1A1, EIF4A1, EIF4E, EIF4EBP2, EIF4G1, EPHA4, EPS8L1, FMR1, FYN,
GAB1, GABRA1, GABRB2, GABRD, GABRG2, GAD1, GPHN, GRB2, GRIA1, GRIA2, GRIN1, GRIN2A, GRIN2B, GRIP1, GRIP2, GRM1, GRM5, HCN1, HOMER1, HOXB8, ITPR1, KCNC1, KCND2, KRAS, MAP1B,
MAP1LC3B, MAP2K1, MAP2K2, MAPK1, MECP2, MKNK1, MLST8, MMP9, MTOR, NF1, NTRK2, PDK1, PICK1, PIK3CB, PLCB1, PLCG1, PPP1CA, PPP2R5B, PPP3CA, PRKACA, PRKAR1A, PRKCA, PTEN, PTPN11, PTPN5,
RAF1, RAP1GAP, RHEB, RPS6KB1, RPTOR, SH3GL1, SH3GL3, SHANK1, SHC1, SLC16A1, SLC6A1, SOS1, SRC, SYNGAP1, TARBP2, TBC1D7, TBC1D7-LOC100130357, TECR, TELO2, TSC1, TSC2, TTI1

Set: Fragile X syndrome
A neurodegenerative disease that is characterized by moderate to severe mental retardation, macroorchidism, and distinct facial features, including long face, large ears, and prominent jaw, and has_material_basis_in a loss of FMR1 function. (Human Disease Ontology, DOID_14261)
Link: https://www.wikipathways.org/pathways/WP4549.html
